# Plxna2

Organism: Mus musculus
Source: miEAA, NPInter mature

microRNAs (8):
- mmu-miR-30e-3p
- mmu-miR-1951
- mmu-miR-384-3p
- mmu-miR-30b-3p
- mmu-miR-30d-5p
- mmu-miR-302a-3p
- mmu-miR-30c-2-3p
- mmu-miR-30a-3p
